# beta-tubulin binding

Organism: Dictyostelium discoideum
Source: Gene Ontology annotations
Aspect: molecular function
Evidence codes: IBA biological aspect of ancestor; IEA electronic annotation

Binding to the microtubule constituent protein beta-tubulin.

Genes annotated directly (2):
- tbcD (tubulin folding cofactor D): enables, IEA; IBA
- tbcA (tubulin folding cofactor A): enables, IEA

Identifier: GO:0048487
Synonyms: beta tubulin binding
Parent terms: is a tubulin binding
